# deoxyinosine catabolic process

Organism: Drosophila melanogaster
Source: Gene Ontology annotations
Aspect: biological process
Evidence codes: IBA biological aspect of ancestor

The chemical reactions and pathways resulting in the breakdown of deoxyinosine, hypoxanthine deoxyriboside.

Genes annotated directly (2):
- CG18128 (uncharacterized protein): involved in, IBA
- CG16758 (uncharacterized protein): involved in, IBA

Identifier: GO:0006149
Synonyms: deoxyinosine breakdown; deoxyinosine catabolism; deoxyinosine degradation
Parent terms: is a deoxyinosine metabolic process; is a 2'-deoxyribonucleoside catabolic process; is a purine deoxyribonucleoside catabolic process
